CPU0213
Homo sapiens, Harmonizome dataset CTD Gene-Chemical Interactions

Link: http://ctdbase.org/detail.go?type=chem&acc=C513821
Set type: chemical
Association: gene-chemical associations by manual literature curation
Measurement: association by literature curation

Genes (7):
EDNRA FSHB LEP LEPR MMP9 NOS2 PRKCE
